Organism: Arabidopsis thaliana
Source: Gene Ontology annotations
Aspect: cellular component
Evidence codes: IBA biological aspect of ancestor

Genes annotated directly (3):
- AT1G51980 (Insulinase (Peptidase family M16) protein): part of, IBA
- MPPalpha: part of, IBA
- MPPBETA (Insulinase (Peptidase family M16) protein): part of, IBA

GO term: mitochondrial processing peptidase complex
A protein complex consisting of a regulatory subunit (alpha-MPP) and a catalytic subunit (beta-MPP) that catalyzes the release of N-terminal targeting peptides from precursor proteins imported into the mitochondrion.
Identifier: GO:0017087
Parent terms: is a mitochondrial protein-containing complex; is a endopeptidase complex; part of mitochondrial matrix
